Organism: Mus musculus
Source: Mouse Genome Informatics, Mammalian Phenotype annotations of single-gene genotypes

Genes whose perturbation gives this phenotype (5):
- Dgat2 (diacylglycerol O-acyltransferase 2): Dgat2<tm1Far>/Dgat2<tm1Far> PMID:14668353
- Letmd1 (LETM1 domain containing 1): Letmd1<em1Mbp>/Letmd1<em1Mbp> PMID:34910916
- Opa3 (optic atrophy 3): Opa3<m1Votr>/Opa3<m1Votr> PMID:22869679
- Prkg1 (protein kinase, cGMP-dependent, type I): Prkg1<tm1Hfm>/Prkg1<tm1Hfm> PMID:19952371
- Sod2 (superoxide dismutase 2, mitochondrial): Sod2<tm1Cje>/Sod2<tm1Cje> PMID:7493016

Phenotype: decreased body surface temperature
reduced degree of heat natural to skin-environment interface of a living being
Identifier: MP:0011015
Synonyms: reduced body surface temperature
Parent terms: is a decreased body temperature
